Organism: Mus musculus
Source: miEAA, miRBase Seed family mature

microRNAs (1):
mmu-miR-15b-3p

microRNA set: GAAUCAU
